Gene set: Norovirus Hu/GII.4/Randwick/NSW938K/2011/AU VP1
Species: Homo sapiens
Database: Enrichr library Virus-Host PPI P-HIPSTer 2020
Set type: human proteins that interact, or are predicted to interact, with a virus or viral protein
Resource: http://phipster.org/

Genes (35):
STAT3, YWHAQ, EP300, SFN, YWHAH, TERF2, SRC, STAT1, EGFR, NPM1, TRIB3, LILRB2, FYN, BRCA1, LILRB1, ERBB2, GRB2, CDK2, AP2A1, YWHAE, YWHAZ, ATM, VCAM1, YWHAB, CSNK2A1,
SUMO1, TERF1, TARS1, ARHGEF4, ITGA4, KIR3DS1, YWHAG, FN1, CD8A, APP
